Organism: Homo sapiens
Source: Harmonizome dataset PFOCR Pathway Figure Associations 2023
Set type: pathway

Genes (11):
BCR CD274 CD4 CRP IRF5 IRF7 PTPN22 STAT4 TNFAIP3 TNFRSF4 TNFSF4

Gene list: PMC2737697__F2
Genetic Susceptibility to Lupus: New Insights from fine mapping and genome-wide association studies (Pathway Figure Optical Character Recognition, )
Study: PMC2737697
Link: https://pfocr.wikipathways.org/figures/PMC2737697__F2.html
